increased susceptibility to hepatic steatosis
Mus musculus, Mouse Genome Informatics, Mammalian Phenotype annotations of single-gene genotypes

more likely than normal to develop hepatic steatosis

Identifier: MP:0031265
Synonyms: decreased resistance to fatty liver development; decreased resistance to hepatic steatosis; increased susceptibility to fatty liver development; reduced resistance to fatty liver development; reduced resistance to hepatic steatosis
Parent terms: is a abnormal liver morphology
Child terms with annotated genes: increased susceptibility to alcohol-induced hepatic steatosis (1); increased susceptibility to diet-induced hepatic steatosis (11); increased susceptibility to age-related hepatic steatosis (2)

Genes whose perturbation gives this phenotype (4):
- 3930402G23Rik (RIKEN cDNA 3930402G23 gene): 3930402G23Rik<em1.1Gonz>/3930402G23Rik<em1.1Gonz> PMID:35917881
- Creld2 (cysteine-rich with EGF-like domains 2): Creld2<tm1.1Emass>/Creld2<tm1.1Emass> PMID:34549824
- Fndc5 (fibronectin type III domain containing 5): Fndc5<em21Gpt>/Fndc5<em21Gpt> PMID:27504012
- Rhbdd1 (rhomboid domain containing 1): Rhbdd1<tm1.1Mfm>/Rhbdd1<tm1.1Mfm> PMID:35436469

Further genes annotated to more specific terms (11):
- 2010003K11Rik (RIKEN cDNA 2010003K11 gene)
- Adipoq (adiponectin, C1Q and collagen domain containing)
- Aida (axin interactor, dorsalization associated)
- Ank2 (ankyrin 2, brain)
- Bmal1 (basic helix-loop-helix ARNT like 1)
- Ces2a (carboxylesterase 2A)
- Clspn (claspin)
- Cyp2b10 (cytochrome P450, family 2, subfamily b, polypeptide 10)
- Lepr (leptin receptor)
- Ninj2 (ninjurin 2)
- Prdx5 (peroxiredoxin 5)
